Organism: Danio rerio
Source: FishEnrichr library GO Biological Process 2018
Set type: genes annotated to a Gene Ontology biological process

Genes (12):
- mthfd2l (methylenetetrahydrofolate dehydrogenase (NADP+ dependent) 2 like)
- mthfs (5,10-methenyltetrahydrofolate synthetase (5-formyltetrahydrofolate cyclo-ligase))
- dhfr (dihydrofolate reductase)
- zgc:171566 (zgc:171566)
- atp5if1b (ATP synthase inhibitory factor subunit 1b)
- mthfd1a (methylenetetrahydrofolate dehydrogenase (NADP+ dependent) 1a, methenyltetrahydrofolate cyclohydrolase, formyltetrahydrofolate synthetase)
- mthfd2 (methylenetetrahydrofolate dehydrogenase (NADP+ dependent) 2, methenyltetrahydrofolate cyclohydrolase)
- ggh (gamma-glutamyl hydrolase (conjugase, folylpolygammaglutamyl hydrolase))
- ovca2 (OVCA2 serine hydrolase domain containing)
- LOC553228
- atp5if1a (ATP synthase inhibitory factor subunit 1a)
- zgc:153031 (zgc:153031)

Gene list: folic acid-containing compound metabolic process (GO:0006760)
